mir-3556
Rattus norvegicus, miEAA, miRBase Family precursor

microRNAs (2):
- rno-mir-3556a
- rno-mir-3556b-1
